Double Outlet Right Ventricle
Homo sapiens, Harmonizome dataset DisGeNET Gene-Disease Associations

OMIM mapping confirmed by DO. [SN]. (Human Disease Ontology, DOID_6406)

Link: https://www.disgenet.org/browser/0/1/0/C1956410
Set type: disease
Association: gene-disease associations curated from genetic association studies
Measurement: genetic association by data aggregation from genome-wide association and other genetic association studies

Genes (47):
- TGFB2 (transforming growth factor beta 2)
- CERS1 (ceramide synthase 1)
- PITX2 (paired like homeodomain 2)
- MMP14 (matrix metallopeptidase 14)
- GATA6 (GATA binding protein 6)
- NR2F2 (nuclear receptor subfamily 2 group F member 2)
- GATA4 (GATA binding protein 4)
- HAND1 (heart and neural crest derivatives expressed 1)
- ARID1A (AT-rich interaction domain 1A)
- WDFY3 (WD repeat and FYVE domain containing 3)
- PEX19 (peroxisomal biogenesis factor 19)
- YES1 (YES proto-oncogene 1, Src family tyrosine kinase)
- TBC1D24 (TBC1 domain family member 24)
- PAX3 (paired box 3)
- PKD1L1 (polycystin 1 like 1, transient receptor potential channel interacting)
- TBX1 (T-box transcription factor 1)
- MEF2C (myocyte enhancer factor 2C)
- GATA5 (GATA binding protein 5)
- MATR3 (matrin 3)
- DVL3 (dishevelled segment polarity protein 3)
- CFC1B (cryptic, EGF-CFC family member 1B)
- TBX2 (T-box transcription factor 2)
- MOSPD1 (motile sperm domain containing 1)
- CRELD1 (CRELD disulfide isomerase 1)
- ECE1 (endothelin converting enzyme 1)
- GDF1 (growth differentiation factor 1)
- LRRC56 (leucine rich repeat containing 56)
- IFT88 (intraflagellar transport 88)
- SEMA3E (semaphorin 3E)
- ZIC3 (Zic family zinc finger 3)
- NKX2-5 (NK2 homeobox 5)
- TMEM94 (transmembrane protein 94)
- MESP1 (mesoderm posterior bHLH transcription factor 1)
- PAH (phenylalanine hydroxylase)
- FGFR2 (fibroblast growth factor receptor 2)
- ZFPM2 (zinc finger protein, FOG family member 2)
- CFC1 (cryptic, EGF-CFC family member 1)
- MMP2 (matrix metallopeptidase 2)
- CHDH (choline dehydrogenase)
- WASHC5 (WASH complex subunit 5)
- GPC3 (glypican 3)
- UBE2A (ubiquitin conjugating enzyme E2 A)
- ISL1 (ISL LIM homeobox 1)
- CHD7 (chromodomain helicase DNA binding protein 7)
- TRAF7 (TNF receptor associated factor 7)
- NKX2-6 (NK2 homeobox 6)
- TBX20 (T-box transcription factor 20)
